Omphalocele
Homo sapiens, Harmonizome dataset DISEASES Text-mining Gene-Disease Association Evidence Scores 2025

A physical disorder characterized by a defect in the development of the abdominal wall muscles, resulting in the intestines, liver and other organs to remain outside of the abdomen in a sac. (Human Disease Ontology, DOID_0060327)

Set type: disease
Association: gene-disease associations from automated text-mining of biomedical literature
Measurement: association by text-mining

Genes (222):
CDKN1C, DYNC1I2, AFP, IGF2, ROCK1, FOXF1, PITX2, MNX1, SHH, KCNQ1, ALX4, RTL1, TGM1, FREM1, WDR20, ATXN1L, SLC32A1, GLI3, FLNA, NOAZFP, SPECC1L, MSX1, PLAGL1, ZIC3, MSX2,
EFCAB7, GAD1, ROCK2, CIC, PODXL, DLK1, MEST, PORCN, WT1, UROD, HOXB4, TRIP11, GPC3, PPP1R12A, MORN1, FRAS1, PAPPA, TBC1D32, LRP2, MSGN1, IFT27, TMEM94, DIS3L2, GNAS, PTCH1,
BMP4, GLI2, ALX3, SIX4, GRB10, DGKK, MTHFSD, TLE6, ALDH1A2, IFT80, TMEM67, MYH10, NUGGC, FGFR2, IFT140, IGF2R, ISL1, HOXD13, PPP2R3C, ALG6, SNRPN, MYH14, EFNB1, ZNF189, ITGB3BP,
IHH, NSD1, CHD7, TBX18, FAM241A, ZGRF1, ZFP57, FOXA2, CATSPERH, COLEC11, NLRP2, NLRP7, WNT5A, GATA4, ATXN1, CDKN3, TCN2, CNTNAP3, SLC20A1, GAD2, TMEM260, GIPC3, SIX5, FREM2, MYRF,
CTCF, STRA6, SLC12A5, GLI1, SOX12, FOXL1, NXPH2, FAM171B, NKX2-5, DYNC2H1, ACHE, CTNNB1, SMO, RHOA, EZR, CELSR3, DVL1, TTC7A, FOXC1, HMSD, ZFPM2, NLRP5, WNT9B, SLC67A1, SOX9,
PHLDA2, ZIC2, EMC4, PODXL2, RDX, VANGL1, FGF10, ADAMTS17, ABCB10, GRAP2, BMPR1A, MAP2K2, TSSC4, PGM1, THAP7, EPHB3, FGFR1, TBX1, DVL3, HSD17B3, SOX11, GLCE, BMP1, BMS1, INS,
AHDC1, MAGIX, AP1AR, WDR81, IRF6, OOEP, QTMAN, COLEC10, MAGEL2, FGF8, DIO3, WNT11, RXYLT1, SRY, MYH9, CFL2, PAX6, ALX1, TMEM138, LIMK1, MARCKS, NXN, TMEM237, COG5, CCP110,
KYNU, FAM50B, BMP2, PAX3, ACTG2, CYP26A1, SLC6A5, TMEM231, CALR, CFC1, ALG12, CCNQ, MMP23B, ALG3, ALB, HOXB2, MSN, MTHFR, TBX6, CDH17, FMN2, SIX6, ATCAY, FLNB, DSE,
CLDN16, WNT3, PRKAR1A, KHDC3L, WDR35, ADD3, EFNB2, ARFGEF2, MESP1, SLC6A12, NPHS1, COL2A1, GPC4, MASP1, IFT88, SIX1, PDZD2, TWIST2, LHB, UNCX, RAX2, SCRIB
